Gene set: Medullary reticular nucleus
Species: Mus musculus (genes given as human orthologs)
Database: Harmonizome dataset Allen Brain Atlas Adult Mouse Brain Tissue Gene Expression Profiles
Set type: tissue
Association: gene-tissue associations by differential expression of gene across tissues
Measurement: gene expression by in situ hybridization

High expression (506):
PRKD1, CD46, AR, TECR, EPS8L1, SLC22A15, SH2D4A, MPP1, ZNF502, LY75, ANGPTL6, DYNLT2B, SLC12A8, FGFR4, RNF168, CCT7, GRB7, TPRKB, COMMD9, FKTN, ZBTB1, PGP, SMARCA2, PIKFYVE, GLT1D1,
SCAMP3, ATG14, UNC93A, HSCB, CDC5L, CTSW, PKD1L3, SLC11A2, GFUS, GPX5, ZNF707, IL21R, P2RY14, SLC4A8, F11, FOXD2, NOD1, KBTBD3, PLK1, CCDC47, MEN1, ZNF408, CPN2, RGSL1, SELENOV,
CRADD, CLEC11A, SZT2, STXBP1, CSDE1, AANAT, HCRTR2, CDCA4, HOXC6, CTH, LCN10, RARA, GNE, SLC25A25, SEMA4C, DNMT3A, BBC3, CYP26B1, CBY2, EIF5, ATP6V0B, HOXB6, CNDP1, WDR81, METTL24,
HIKESHI, TLR5, DOP1B, PHKG1, OLFM4, SLC35B4, GHRH, ASPN, FANCA, FBXW2, RAB32, SMU1, MRPL19, PIGX, SDR16C5, CRPPA, SLC6A16, SCARB1, CENPP, NME2, MRPL10, LIPT2, KCNA7, SURF1, PPP2R3C,
RSAD2, COQ3, PABPC4L, SLC25A10, CLHC1, EEF2, CEP164, KCNK18, COPG2, LSP1, MYPOP, GALNT12, KIAA2013, PBRM1, PRELID3A, BPNT2, SOX9, TBC1D5, MMP19, PRRX2, CDC42BPB, SLC27A2, EIF3D, CCKAR, RTN2,
PEX11B, LMLN, ACAD9, LCMT2, HLX, AQP9, TMEM114, TIMM23, MAP4K4, TTC9, TYMS, APOL6, ACSL5, SLC5A6, WNT2B, STAB2, ANGPTL2, CLN8, CYBC1, ATP6V1H, HOXB5, TFRC, DUT, MMRN2, E4F1,
LIPE, TMEM139, RARRES1, E2F6, EIF3F, MED8, SPOCK2, IL21, CAPN3, FECH, TMPRSS5, TMED5, PDPN, ZBTB7A, H3C8, GADD45B, E2F2, SLC5A1, HOXA2, ATP6V0E2, RGS10, BPIFA3, TPD52L2, PLA2G4D, BICDL1,
HAO1, CMPK2, STPG3, LRRN4, ATP5F1C, HELZ, ERMARD, KCNA10, SLC39A9, ATP2C2, SIT1, CRISPLD2, NRF1, DHDDS, GEMIN5, PTRHD1, SRPRB, ABCB11, DPP9, MYB, RBP2, BIN1, CASP8AP2, VRTN, BRDT,
GPER1, MRPL22, LVRN, B4GALNT2, ZC3HAV1L, NFE2L2, OCIAD1, RTL8C, FAM170B, NUDT15, CIMAP1A, LRRIQ4, PCMTD1, TULP4, HERC6, SNAP91, ASB11, PDLIM2, ARMCX5, MROH6, OTOG, ANKRD61, HS3ST1, CEP57, ABCF2,
ZNF24, VNN1, TMC4, MLXIP, BRICD5, PNKD, NAPG, SLX4, ARAP3, KDM5D, MOSPD3, MSH6, KLHL24, ST3GAL3, IHO1, RAN, BBS2, TAF1B, ITPR3, S1PR3, SLC12A7, MYC, BMPR2, RYR2, TMEM230,
GABRA2, TOP2A, ARHGEF10L, KATNBL1, ADCY10, ZW10, BDP1, CAMSAP3, ASB6, ING1, AIF1, SPDYA, ZNF513, NFAM1, KLHL15, ADAMDEC1, ABCF1, DOK4, LOC100505478, PSMC6, NR1D1, ABCC2, MRE11, MRPS2, MAT1A,
CDC50A, ADM, CLCN3, RPL13A, SNURF, VIP, PSMA7, ZNF251, LMAN2, HS6ST1, DHX37, PALB2, TCP11L1, HACD1, UQCRFS1, AGBL1, GPR157, PTPN18, VSNL1, AIMP1, DHTKD1, TSC22D4, PRDX5, FAM174A, PRKCA,
MGME1, CRLF2, RANBP17, TAS2R1, ZNRD2, ILDR1, OLR1, UBA3, FAM170A, PRLHR, PCSK7, TMEM43, WDR89, KLHL12, FUCA2, LOC101928991, MPHOSPH8, CCDC43, SPRR3, CALCB, WEE2, ST8SIA4, EMC8, DEXI, SMIM20,
FBXO7, EFNA3, TCEANC2, LGI3, APP, IMP3, VDAC3, ASB5, OR6B1, MOS, SYNRG, DTD1, ATP6V1B2, TBX21, HMGCLL1, PSMD11, ASAH1, PAX7, DDR1, TNFRSF1A, KLF1, KLRG2, PDE8A, DMXL1, STK31,
RAB30, VSX2, RASSF5, LOC100132146, PKNOX1, KCP, LYNX1, BABAM2, HGH1, TFEC, G0S2, DNAI7, SNX19, MIMS1, NDUFAF2, TTC34, KCNA2, CCDC185, SUPT3H, NAA10, HES2, SLC34A1, KLHDC2, PAX4, TXLNG,
NDUFB10, MCF2, SLC35A5, HECTD1, TBX10, DENND5A, LETMD1, UROD, SPIN4, ZNHIT1, FOXI2, TMT1A, TINAG, TCFL5, AIFM2, NKRF, ADAM9, ANKRD60, REPS1, SLC15A5, MSH5, RND2, SPATA20, PRSS21, ETV3,
NPC1L1, BHMT2, OSCP1, MTDH, KLC2, KRT35, TYW3, SRXN1, EPB41L3, NDUFS8, TANGO6, ELOA, PLXNA3, PYGO2, BEX3, IKZF1, GPR108, ANO4, DIP2B, REEP5, DTL, PRSS42P, GLB1L3, CORO6, PAK4,
DCAF15, KCNA1, CCDC174, CLINT1, NEB, GUCY1A2, MC3R, ITGAX, CENPL, TADA3, COPS9, TYW2, APC2, RUSF1, TAF13, BACE2, AZIN2, MDGA1, CLTB, SULT4A1, ARL4C, WASHC1, TIGD4, FAM168B, WNT1,
SHROOM2, RAB11FIP5, LRRC34, SLC25A3, NOC3L, LIG1, ASB2, SMIM12, THOC7, ZNF559-ZNF177, FADS3, WDR70, STX11, ZMPSTE24, CAPN5, CLTA, NAALADL1, PIH1D1, C1QL4, DUSP28, SLC27A4, LAMTOR2, CREB3L1, NAE1, DHRS13,
MMEL1, CDCP2, GHSR, UBD, SIGLEC9, MPZ, TLK2, VEPH1, RTL8B, ABTB2, STAT2, APLP1, TCF25, BMPR1B, DDIT4, DNMT3B, COPS3, CPLX1, TTC39A, FOLR2, JAK3, ABCD4, NDUFAF5, OLIG2, SLC35B2,
TMEM62, WNT10B, HOXC4, JAG2, NCS1, NUBP1

Low expression (481):
SPATS2, DCAF12, CYBB, RCN3, ACAD8, NPEPPS, CENPM, CD79A, TACC3, MEGF6, SDHC, WIPF1, SPATA2, ZIC2, HACL2, MAD2L1BP, TP53RK, TMEM164, NAGPA, ACAD10, RDH5, RNASE1, MCRIP1, CABP5, CDPF1,
SLC26A11, EXOSC10, LARGE2, TOM1, SPAM1, NME7, STAT6, BTNL2, ANKRD23, LYSMD4, PXDN, CCNJ, MAU2, ATAD1, RPL22, SULF2, SLC46A3, CCDC39, EXT2, BBS9, ATG13, PLPPR1, ECT2, TMEM17, ALDH6A1,
MACROH2A1, DHRS7B, SUZ12, APH1B, AGR3, ZC3H10, F3, ADNP2, ALAS1, RTL6, ANKRD42, DOLPP1, PSMG3, TDP1, UBE2H, OPLAH, TMEM119, TXNDC11, MATN4, TMBIM6, SLC16A13, SHTN1, ABHD16B, DNAJC4, OXCT1,
MLF2, NDUFAF3, INMT, TRIM55, COMMD3, DDB2, C5orf46, ST18, FNDC8, SULT1C2, AUP1, ELAPOR1, ZFAND6, RPE, EEF1G, MAK16, ZNF280D, ADIPOQ, CALHM2, ZNF644, NIPAL2, TRAFD1, TRAM1, FAM180A, ARIH2,
API5, CILK1, TMED7, TCP11L2, FLAD1, EPB41L2, TTC23L, DDO, PRKRIP1, NECAP2, LACC1, TCEANC, ZNF334, KDM5B, LRP1, SAYSD1, SACK1C, MAST3, JPH2, SETD4, PCDHA7, NONO, PAWR, MRPL27, C1orf54,
FKBP1A, SENP6, MIS12, CLPS, EDN2, SNRNP70, MRPS16, TDRD5, SPMAP1, SDCCAG8, EHHADH, EMSY, ALDH3A2, HCFC2, KLHL28, SLC7A7, ELMO2, MAF1, C10orf53, SYDE2, DNAI4, CCNG1, TMCO6, POMGNT1, ETF1,
GAMT, LRPAP1, SMAD3, TAPBPL, TYROBP, MMADHC, PTK2, ARID4A, NOX4, KMT5B, TNFSF4, REEP3, TFCP2L1, CHPF2, GAL3ST2, CLTRN, CLDN19, SAXO5, ZNF467, GAPVD1, SETX, MED29, SPCS1, XRCC4, RAC1,
TNFRSF17, TAFA3, PCDHGC3, LECT2, ATF7IP2, ITM2B, PAPSS2, POFUT3, TEX9, LDHC, ARHGEF5, NUCKS1, GRK6, KDM3A, SLC1A5, MFAP3, DSN1, EFNA1, MRPL16, NR2F1, B3GAT1, MAMDC2, DMRTB1, GLB1L2, CES3,
VCF1, CRIP3, MYL6B, YME1L1, MRPS17, CCDC89, P4HA1, EIF3M, ERLIN2, EFHB, CKAP4, TAGAP, HNRNPDL, SFSWAP, TMEM200A, LDB2, PTPMT1, PLPP5, BLVRB, TSNAX, CNOT9, NEIL3, GABRA1, SYT17, TSKU,
PMM2, EXOC3, PRRT4, CREG1, C7orf25, ACTRT2, AGXT, WFIKKN2, COL1A1, TNNT1, MTARC1, CASP7, EIF3C, PAPOLG, SH3RF2, BCO1, SUSD1, MSR1, PTPDC1, CCL25, RNF141, LRRC38, NT5C2, TUBGCP5, TBC1D13,
POP1, FAM20B, CA4, SLC15A2, PDE4DIP, TMEFF2, DDX31, DCAF13, SERPINB4, PKM, HNRNPLL, CDC42EP2, NDUFS4, ST6GAL2, INHA, RGS13, NDEL1, TAOK1, AQP3, MMP12, SORCS3, KCNK4, UBL7, VPS52, LSR,
H2BC17, SASH3, PCMTD2, CD47, BLNK, WDR83, SPRYD7, GUCY2C, CHRAC1, TBC1D20, C17orf58, ATP5PD, THOC1, NCOA3, MYADML2, GPS1, GJB4, MAP4K1, SRPX2, EPM2AIP1, SLMAP, NUDC, VPS8, FIRRM, NCBP3,
KANSL1, FMO1, ZNF551, EXOSC7, TMEM222, TMEM132A, PRPF6, KATNAL1, COQ8A, HPDL, RPS15, R3HDM2, FZD4, CDK5R2, KDELR1, DARS2, GNL2, VMAC, CLBA1, SUCO, TMEM47, FAT4, AGPAT5, CDC23, LBH,
MND1, GPX8, MICOS13, F2RL1, ATP6V0D1, ACYP1, SETD3, RPL13, SPINDOC, ITGBL1, MAP3K21, VCAM1, DYNC1LI1, UQCC4, RIN1, CDK17, PDE5A, FLCN, RSBN1, RAB24, LOC100129520, DVL1, LPO, METTL8, CHD3,
PARP6, RBM39, PRR3, OTOP1, MLLT3, MAPK4, HOOK1, SYBU, ZSWIM1, AMZ2, ITPRIPL2, HOOK2, ICOS, SACK1G, EIF4E2, ATF7IP, USP4, ARCN1, ROM1, TEX13A, MADD, NAB1, WBP4, ZCCHC9, TSPYL1,
CDCA3, SNX30, HSD17B4, OAF, ATP6V1F, THBS2, GARRE1, RPS3, BIRC7, NHLH2, PTPRN2, KBTBD7, DAPP1, PSMD14, BCDIN3D, DPEP1, PLOD2, LZTR1, SPEF1, APOLD1, SNX2, DLGAP4, NIBAN2, CMKLR2, CLEC18B,
PRR12, RRP7A, IVNS1ABP, LANCL3, FOXN2, BCL7A, LHPP, SOX18, USP24, NEDD8, DZIP3, RHBDL1, RILPL2, ARG2, CNOT10, MGAT4C, ZNF436, PDZD11, SPRED1, MPPED2, FERMT1, TAF6L, RNF24, VTI1B, PLAGL1,
FAM133B, KRT5, CLDN8, PES1, ESYT2, WLS, CTDSPL2, REC114, DCLRE1A, TRMT44, PSD3, ISCA1, TBCK, MTIF2, MESP1, CLP1, RBPMS, RHOBTB2, RARG, TRPT1, CPS1, DERL1, ENAM, MANSC4, CXCL12,
NOTO, UBE2T, TENT5A, PARP12, BACE1, ZMYND11, CD300E, MCFD2, DHX32, CCDC28A, ZDHHC23, NAT8B, RPS21, RANBP9, METTL16, MTFR1L, IFT38, LONRF3, SMARCD1, SMPD4, PACSIN1, DCBLD2, ACADVL, OR9A2, ACKR5,
PUM2, ABCA8, HNRNPU, OTUD4, NRROS, KCTD11
